Organism: Homo sapiens
Source: Harmonizome dataset CCLE Cell Line Gene CNV Profiles
Set type: cell line
Association: gene-cell line associations by copy number variation of gene across cell lines
Measurement: copy number variation by microarray

High copy number (788):
NUDT16L1, C16orf96, ZNF500, ANKS3, ADCY9, LOC100507501, PPL, UBALD1, DNAJA3, CORO7-PAM16, GLYR1, TFAP4, GLIS2, ROGDI, CORO7, HMOX2, PAM16, SRL, VASN, SMIM22, MGRN1, SEPTIN12, DNAAF8, UBN1, NMRAL1,
CDIP1, HYDIN, RAD51-AS1, RMDN3, DNAJC17, GCHFR, C15orf62, ZFYVE19, RAD51, DLL4, PPP1R14D, CHAC1, RHOV, VPS18, SPINT1, HAX1, LTAP1, SPRR2C, SPRR2G, ATP8B2, AQP10, CFAP141, UBAP2L, MIR190B, TPM3,
SPRR3, LELP1, SPRR1A, SPRR4, SPRR1B, LORICRIN, PRR9, CRCT1, LCE5A, LCE3E, S100A7, LCE6A, SMCP, RPTN, TCHHL1, S100A10, FLG, IVL, S100A11, TCHH, HRNR, FLG2, THEM5, THEM4, C2CD4D,
LOC100132111, LCE1A, LCE1B, LINGO4, MIR554, RORC, TUFT1, LCE3D, LCE1C, ADAM3A, IKBKB, MTMR11, SF3B4, H2BC20P, H3C13, FCGR1A, OTUD7B, PTGFR, CHTOP, S100A13, S100A14, S100A16, S100A1, ALG1, SEC14L5,
C16orf89, EEF2KMT, NAGPA, NAGPA-AS1, TDRKH, RIIAD1, CELF3, OAZ3, SNX27, MRPL9, LCE2C, LCE2B, LCE2D, LCE3A, KPRP, LCE2A, KPLCE, LCE1F, LCE4A, PGLYRP3, PGLYRP4, GPR132, JAG2, INO80, NDUFS6,
MRPL36, MIR4277, IRX4, SDHAP3, LOC728613, TPPP, SPRR2F, DENND4B, JTB, CREB3L4, CRTC2, SLC39A1, RAB13, RPS27, SPRR2D, SPRR2A, SLC27A3, GATAD2B, CRNN, S100A7P3, NPR1, ILF2, S100A5, S100A6, S100A7A,
SNAPIN, CGN, INTS3, S100A9, C1orf56, CDC42SE1, MLLT11, TIPE2, SEMA6C, GABPB2, H2AC20, H2AC21, H2BC21, LPCAT1, MIR4457, CLPTM1L, SLC6A3, TRIP13, MIR4635, LOC100506688, NKD2, BRD9, EFNA3, LOC100505666, DCST1,
EFNA4, ADAM15, SHE, UBE2Q1, CHRNB2, ADAR, IL6R, SPRR2E, SPRR2B, S100A3, S100A2, S100A4, NUP210L, S100A8, ANP32E, PLEKHO1, DDAH1, S100A12, SETDB1, TNFAIP8L2-SCNM1, LYSMD1, SCNM1, VPS72, POGZ, TMOD4,
SELENBP1, ZNF687, PI4KB, PSMD4, RFX5, PSMB4, PIP5K1A, VPS45, NBPF15, CERS2, ANXA9, BNIPL, MINDY1, PRUNE1, BOLA1, SV2A, CEP72, IFI44, IFI44L, SLC6A19, ADGRL2, PMVK, LENEP, MIR4258, CKS1B,
PBXIP1, SHC1, PYGO2, FLAD1, ZBTB7B, DCST2, TDRD10, KCNN3, PRPF3, CIART, C1orf54, APH1A, CA14, SLC6A18, ADGRL4, TERT, CT62, LRRC49, CERKL, PEX14, NBPF14, RNU5E-1, RNU5D-1, MRPS21, OR2T29,
ZDHHC11, KCND3, MIR5087, OR2T34, CASZ1, IRX2-DT, IRX2, EFNA1, SLC50A1, DPM3, FALEC, ECM1, TARS2, CTSK, RPRD2, NBPF10, CTSS, GJA8, BCAR3, FNBP1L, LOC100129046, GJA5, PARP3, RPL29, ABHD14B,
PCBP4, RRP9, ABHD14A, GPR62, ACY1, GPHRB, ABHD14A-ACY1, LINC01019, KRTCAP2, TRIM46, ADAMTSL4, MIR4257, MCL1, HORMAD1, HJV, PDIA3P1, CHD1L, PDZK1, CD160, GPHRA, LOC652276, FLJ42627, RBM8A, GNRHR2, NUDT17,
PEX11B, POLR3C, PIAS3, ANKRD35, ENSA, GOLPH3L, TXNIP, PRKAB2, ARNT, ACP6, BCL9, LOC100129138, LINC00624, FMO5, ITGA10, POLR3GL, LIX1L, ANKRD34A, DNAJA1P5, OLFM3, SEC22B, DRAM2, CEPT1, LINC01160, WDR77,
C1orf162, LOC728989, CD53, LRIF1, EXTL2, DPH5, S1PR1, SLC30A7, ARL3, PDPK1, DENND2D, CHI3L2, PGBP, CIMAP3, OVGP1, RNF115, KCTD5, KCNA3, CCSAP, INKA2, RAP1A, INKA2-AS1, DDX20, ATP5PB, VCAM1,
GPR88, LINC01349, SFXN2, ERVK13-1, MGC27382, HYDIN2, KCNA10, KCNA2, CYMP, PROK1, SLC16A4, LAMTOR5, KCNC4, LOC440600, RBM15, RNPC3, CDC14A, FAM27E5, MIR203B, KIF26A, MIR203A, ASPG, RD3L, ATP5MJ, PPP1R13B-DT,
TDRD9, COL11A1, NBPF6, CSF1, VAV3-AS1, SLC12A7, SLC6A17, SLC25A24, TCIM, AMN, ZNF839, MOK, WDR20, ZFYVE21, XRCC3, PPP1R13B, EEIG2, HENMT1, SFRP1, AHCYL1, TRMT61A, STRIP1, ALX3, UBL4B, CKB,
BAG5, GSTM3, EPS8L3, NBPF4, TRAF3, CDC42BPB, PRMT6, SNORA28, EIF5, KLC1, BEGAIN, WDR25, SLC25A47, WARS1, SLC25A29, MIR345, YY1, COA8, LINC00523, DLK1, MEG8, SNORD113-1, SNORD113-2, MIR654, MIR495,
MIR2392, SNORD114-7, SNORD114-22, MIR376A2, SNORD114-3, SNORD114-2, SNORD114-21, MIR300, MIR1185-2, SNORD114-9, SNORD114-23, SNORD114-24, MIR1185-1, MIR758, SNORD114-11, SNORD114-10, SNORD114-30, SNORD114-14, SNORD114-17, MIR539, SNORD114-16, MIR493, SNORD114-12, MIR889, MIR665,
SNORD114-19, MIR376A1, SNORD114-18, MIR411, MIR543, SNORD114-13, SNORD114-15, MIR127, SNORD114-29, MIR1193, SNORD113-7, MIR1197, MIR380, SNORD114-20, RTL1, MIR433, SNORD114-31, MIR379, SNORD114-8, MIR329-1, MIR329-2, MIR432, MIR431, MIR376C, MIR376B,
SNORD114-28, MIR299, SNORD114-25, SNORD114-27, MIR323A, MIR337, MIR487B, SNORD113-5, MIR136, SNORD114-26, SNORD113-9, MIR494, SNORD113-4, SNORD114-1, MIR381, SNORD113-6, SNORD114-6, SNORD114-5, SNORD114-4, MEG3, MIR770, LINC00605, MIR496, MEG9, MIR487A,
MIR377, MIR655, MIR656, MIR323B, MIR382, MIR154, MIR410, MIR412, MIR485, MIR134, MIR541, MIR409, MIR369, MIR668, TNFAIP2, EXOC3L4, GINS4, GOLGA7, GPAT4, CINP, CHIAP2, HSP90AA1, DIO3OS, DIO3, MIR1247,
MARK3, PRPF38B, FNDC7, ANKRD9, MIR4309, RCOR1, OR4F4, TECPR2, FAM238C, IDO1, CHIA, MIR486-1, NKX6-3, GSTM5, LINC00239, CDCA4, CLBA1, PPP2R5C, IDO2, MIR4710, ADAM2, ADAM18, OR2T11, LOC100130964, SCYL1,
MALAT1, PLD4, AHNAK2, ARHGEF28, CEP170B, AKNAD1, GSTM4, SPATA42, INF2, VESTAR, AKT1, ZBTB42, SIVA1, ADSS1, STXBP3, ADORA3, SMIM3, GPSM2, WDR47, TAF13, TMEM167B, UTS2R, HEXD, TMEM179, C14orf180,
NTNG1, DKK4, PLAT, LRIG2, AMIGO1, GNAI3, ATXN7L2, CYB561D1, SYPL2, GPR61, PSMA5, AKR7A2P1, TEX19, CD7, SECTM1, POLB, MIR197, GNAT2, CFAP276, SCARNA2, VAV3, AP3M2, LOC643441, CELP, SORT1,
MYBPHL, PSRC1, CELSR2, SARS1, PPM1J, RHOC, TAFA3, MOV10, CAPZA1, SLC16A1, ST7L, ELAPOR1, AMPD2, ACTG1P4, CLCC1, OGFOD3, MIR4256, WNT2B, OR2T10, DYNC1H1, FCGR1CP, AMY2B, NOTCH2NLA, ANK1, ZMAT4,
KAT6A, TSHB, TSPAN2, MAGI3, FAM30A, NUDT14, BTBD6, CEL, BNIP2, GCNT3, GTF2A2, NGF, FOXB1, PHTF1, SYT6, SIKE1, PACS2, ADAM6, NHLH2, VANGL1, CASQ2, BRF1, CRIP2, TEDC1, CRIP1,
MTA1, PTF1A, SYCP1, MSRB2, CSNK1D, TRIM33, FLJ13224, SINHCAF, ARL5B, NSUN6, NRAS, CSDE1, SLC16A3, TEX22, RBPMS2, MIR1272, PIF1, PLEKHO2, AMPD1, LOC100130992, EBLN1, C2CD4A, DCLRE1B, OLFML3, HIPK1,
AP4B1, RSBN1, PTPN22, AP4B1-AS1, BCL2L15, ARMC3, SPAG6, LOC100499489, BCAS2, PPIAL4E, MIR4675, SLC22A15, NBPF11, SLC39A12-AS1, MAB21L3, DNAJC1, SLC39A12, MIR1915, MIR1915HG, MIR603, MIR320B1, ICE2, CD2, SKIDA1, CD58,
IGDCC3, DENND2C, OAZ2, PCLAF, TRIP4, PDCD7, CLPX, UBAP1L, KBTBD13, SPG21, ANKDD1A, ZNF609, GPR158-AS1, ARFGAP3, COMMD3, ISL2, ATP5MGL, MIR942, CILP, TRIM45, TTF2, CD101, OTUD1, DDX11-AS1, DDX11,
SLC35F3, GREM2, LOC645166, C2CD4B, NEBL-AS1, OR2T27, CACNB2, MIR4671, SNORD18A, SNORD16, SNORD18B, RPL4, SNORD18C, ARHGAP21, MTFMT, SLC51B, RASL12, IGDCC4, MGC15885, PARP16, RNU12, RAB11A, MIR4311, PRTFDC1, CYB5R3,
COMMD3-BMI1, BMI1, TMEM121, A4GALT, THNSL1, ENKUR, PTGFRN, C10orf67, ZNF692, ATP1A1-AS1, ATP1A1, ZNF672, MIR3124, VTCN1, SH3BP5L, RPS7P5, VPS13C, PGBD2, LOC145837, TLE3, MIR629, NEBL, PPIAL4G, RUMY4, ANKRD20A12P,
IRX3, MIR1537, LINC00593, PLXDC2, ZP4, LOC100130331, SNAPC5, SCARNA14, GGPS1, CTTNBP2NL, LOC91450, SH2D7, DIS3L

Low copy number (333):
IFNA16, CER1, KRTAP4-8, LOC285762, MIR3152, MIR4473, MIR4474, MIR491, TYRP1, LURAP1L, IFNA17, SLC24A2, SGSM3, CLCN3, LOC389705, MROH9, FREM1, ZDHHC21, CNTLN, PRAMEF4, PRAMEF10, BNC2, SIGLEC5, ACSM5, IFNA4,
IFNA14, IFNA21, IFNA5, KLHL9, IFNA6, IFNA13, IFNA2, SEC24D, NFIA, MIR662, HNRNPCL2, ARHGAP24, ADAMTSL1, HACD4, IFNB1, IFNW1, IFNA22P, IFNA8, IFNA1, MSLN, UNQ6494, IFNE, MIR31, SH3GL2, VPS37C,
ADAM22, ELP4, MTHFD1L, SCAF8, EYA4, CIMAP2, WDR72, FEM1A, RNF103, EXD3, FSTL5, BASP1-AS1, ADAMTS9, GRM8, RPUSD1, CNTN3, BASP1, RRAGA, ZNF622, ZBTB46, SCARNA8, LOC401177, RPS6, PLIN2, SNAPC3,
PRAMEF1, SCAP, QRFPR, HAUS6, PRAMEF11, LINC01194, CDKN2A-AS1, LOC390705, DENND4C, RAB6B, RANBP6, MIR4665, TPD52L3, IL33, UHRF2, MLANA, PRDM9, CDC42BPA, ERMP1, ACER2, MLLT3, CTDSPL, CDKAL1, PSIP1, BRD10,
RIC1, PDCD1LG2, CDH9, PMCHL1, PTPRD, RIMBP2, DMAC1, LOC340107, DAPK1, FOCAD, PI4KAP1, TMEM191B, RIMBP3, LOC649330, HNRNPCL1, CCDC171, CDKN2A, PRAMEF2, TMEM236, MIR511, MIR612, CDC42EP2, NEAT1, ICE1, POLA2,
CROT, APC, LCE1E, MAJIN, GPHA2, SAC3D1, NAALADL1, SNX15, ARL2-SNX15, BATF2, ARL2, ZNHIT2, TM7SF2, ZFPL1, VPS51, CDCA5, MRC1, LCE1D, MPDZ, SCGB1A1, FRMD8, AHNAK, PPP2R5B, CDC42BPG, MRPL49,
SYVN1, FAU, CATSPERH, PLAAT5, SLC22A20P, SCGB2A1, SCGB1D1, SCGB1D2, EHD1, FTH1, FEN1, MIR611, TMEM258, SNORD25, SNORD22, SNORD27, SLC3A2, SNORD28, SNORD29, SNORD26, SNHG1, SNORD31, SNORD30, POLR2G, TAF6L,
TMEM223, TMEM179B, HNRNPUL2, ZBTB3, TTC9C, SLC25A45, TIGD3, HNRNPUL2-BSCL2, ASRGL1, DPF2, SLC22A9, SLC22A10, BEST1, FADS2, MIR1908, RAB3IL1, SCGB1D4, FADS1, INTS5, GANAB, SNORA57, EEF1G, UBXN1, ROM1, UQCC3,
TUT1, C11ORF48, CSKMT, B3GAT3, MYRF-AS1, MYRF, MYO10, BSCL2, LRRN4CL, GNG3, SLC22A6, CHRM1, SLC44A5, WDR74, STX5, NXF1, MEN1, MAP4K2, SLC22A25, SAXO1, FHIT, CAPN1, SLC22A11, SLC22A12, RASGRP2,
MIR194-2, MIR192, NRXN2, FADS3, LGALS12, PLAAT4, PLAAT2, DAGLA, CYB561A3, TKFC, TMEM138, TMEM216, SPINDOC, ZFTA, RTN3, VWCE, FXYD3, HPN, DDB1, ZNF792, FXYD1, LGI4, SCN1B, FXYD7, GRAMD1A,
HPN-AS1, SF1, GUSBP1, CPSF7, MIR4488, LRRC10B, SYT7, PYGM, CDKN2B, MTA2, EML3, SLC22A8, MARK2, RCOR2, ATL3, CNTNAP5, FXYD5, RPS6KA4, MIR1237, LINC00904, RPLP0P2, PRDM16, SAXO4, ATG2A, INCENP,
CDH10, LOC400685, ZNF599, GPR137, BAD, ESRRA, CCDC88B, PRDX5, TRMT112, KCNK4, PPP1R14B, CATSPERZ, SCGB2B2, SCGB1B2P, WTIP, ZNF181, ZNF302, ZNF30, KCTD15, CDH12, OR4A47, GLDC, PDCD2L, PLCB3, FKBP2,
GARRE1, UBA2, GPI, SCGB2B3P, TUBBP5, CDKN2B-AS1, SPDYC, SLC22A24, SDHAF2, SCGB2A2, MOB4, MARS2, NAA40, RFTN2, COX8A, MIR31HG, C2orf66, GTF3C3, LOC100130452, LOC100505835, FLRT1, TRPT1, NUDT22, DNAJC4, VEGFB,
TMEM86B, SLC7A10, CEBPA, CEBPA-DT, CEBPG, LINC00906, LRP3, OR4C3

Set: NCIH1437
